Organism: Mus musculus
Source: miRecords validated targets

Validated targets (2):
- Bcl2 (B cell leukemia/lymphoma 2): PMID 20053374
- Bcl2l2 (BCL2-like 2): PMID 20053374

microRNA: mmu-miR-497
